protein localization to cytoskeleton
Macaca mulatta, Gene Ontology annotations

A process in which a protein is transported to, or maintained in, a location within the cytoskeleton.

Identifier: GO:0044380
Synonyms: protein localisation to cytoskeleton
Parent terms: is a protein localization to organelle
Child terms with annotated genes: chromosome passenger complex localization to spindle midzone (1); protein localization to microtubule cytoskeleton (27); protein localization to actin cytoskeleton (6)
Aspect: biological process
Evidence codes: IBA biological aspect of ancestor; IEA electronic annotation

Genes annotated directly (1):
- SACK1H (scaffolding CK1 anchoring protein H): involved in, IBA; IEA

Further genes annotated to more specific terms (34):
ABL1, ANKS4B, BBS4, C2CD3, CCDC14, CEP131, CEP192, CEP350, CEP78, CHAMP1, CTTNBP2NL, DIAPH1, FILIP1, FILIP1L, GAS2L1, GAS2L2, HNRNPU, HOOK3, KIF20B, KLHL21, LRRC45, LUZP1, MAPRE1, MAPRE2, MID1,
MID2, PCM1, PIBF1, SNX10, SPAG5, STIL, STK3, TRIM69, USH1C
